Organism: Homo sapiens
Source: Rat Genome Database disease ontology annotations
Evidence codes: IAGP association of genotype and phenotype

Genes annotated directly (1):
- NDUFAF1 (NADH:ubiquinone oxidoreductase complex assembly factor 1): IAGP from ClinVar; IAGP from OMIM; IAGP from ClinVar PMID:17557076; 3 more

Disease: nuclear type mitochondrial complex I deficiency 11
A nuclear type mitochondrial complex I deficiency that has material basis in homozygous or compound heterozygous mutation in the NDUFAF1 gene on chromosome 15q15.1.
Identifier: DOID:0112089
Synonyms: MC1DN11; NDUFAF1-related condition
Parent terms: is a autosomal recessive disease; is a nuclear type mitochondrial complex I deficiency
